immunodeficiency 20
Xenopus tropicalis, Alliance of Genome Resources disease annotations

A primary immunodeficiency disease characterized by a defect in spontaneous NK cell cytotoxicity that has material basis in homozygous or compound heterozygous mutation in the FCGR3A gene on chromosome 1q23.3.

Identifier: DOID:0111941
Synonyms: autosomal recessive primary immunodeficiency with defective spontaneous natural killer cell cytotoxicity; autosomal recessive primary immunodeficiency with defective spontaneous NK cell cytotoxicity; CD16 deficiency; IMD20
Parent terms: is a autosomal recessive disease; is a primary immunodeficiency disease
Evidence codes: IEA electronic annotation

Associated genes (2):
- LOC116406858 (high affinity immunoglobulin gamma Fc receptor I-like): implicated via orthology, IEA based on FCGR3A (Hsa)
- LOC116406860 (Fc receptor-like protein 3): implicated via orthology, IEA based on FCGR3A (Hsa)
